# central nervous system disease

Organism: Danio rerio
Source: Alliance of Genome Resources disease annotations
Further genes annotated only to more specific terms: 5601
Evidence codes: IEA electronic annotation

A nervous system disease that affects either the spinal cord (myelopathy) or brain (encephalopathy) of the central nervous system.

Associated genes (24):
- aco2 (aconitase 2, mitochondrial): implicated via orthology, IEA based on ACO1 (Sce)
- hgfb (hepatocyte growth factor b): marker via orthology, IEA based on HGF (Hsa)
- gria4a (glutamate ionotropic receptor AMPA type subunit 4a): implicated via orthology, IEA based on GluRIA (Dme)
- irf2bpl (interferon regulatory factor 2 binding protein like): implicated via orthology, IEA based on Pits (Dme)
- il6 (interleukin 6 (interferon, beta 2)): marker via orthology, IEA based on IL6 (Hsa)
- gria2a (glutamate ionotropic receptor AMPA type subunit 2a): implicated via orthology, IEA based on GluRIA (Dme)
- gria3b (glutamate ionotropic receptor AMPA type subunit 3b): implicated via orthology, IEA based on GluRIA (Dme)
- pdcd10a (programmed cell death 10a): implicated via orthology, IEA based on PDCD10 (Hsa)
- mecp2 (methyl CpG binding protein 2): implicated via orthology, IEA based on MECP2 (Hsa)
- gria1b (glutamate ionotropic receptor AMPA type subunit 1b): implicated via orthology, IEA based on GluRIA (Dme)
- taok2a (TAO kinase 2a): implicated via orthology, IEA based on Tao (Dme)
- tmem63c (transmembrane protein 63C): implicated via orthology, IEA based on Tmem63 (Dme)
- taok2b (TAO kinase 2b): implicated via orthology, IEA based on Tao (Dme)
- irf2bp1 (interferon regulatory factor 2 binding protein 1): implicated via orthology, IEA based on Pits (Dme)
- gria3a (glutamate ionotropic receptor AMPA type subunit 3a): implicated via orthology, IEA based on GluRIA (Dme)
- gria1a (glutamate ionotropic receptor AMPA type subunit 1a): implicated via orthology, IEA based on GluRIA (Dme)
- taok1a (TAO kinase 1a): implicated via orthology, IEA based on Tao (Dme)
- irf2bp2b (interferon regulatory factor 2 binding protein 2b): implicated via orthology, IEA based on Pits (Dme)
- tmem63a (transmembrane protein 63A): implicated via orthology, IEA based on Tmem63 (Dme)
- sod2 (superoxide dismutase 2, mitochondrial): implicated via orthology, IEA based on SOD2 (Hsa)
- hgfa (hepatocyte growth factor a): marker via orthology, IEA based on HGF (Hsa)
- irf2bp2a (interferon regulatory factor 2 binding protein 2a): implicated via orthology, IEA based on Pits (Dme)
- pdcd10b (programmed cell death 10b): implicated via orthology, IEA based on PDCD10 (Hsa)
- taok3a (TAO kinase 3a): implicated via orthology, IEA based on Tao (Dme)

Identifier: DOID:331
Synonyms: central nervous system diseases; central nervous system disorder; CNS Disease; CNS disorder
Parent terms: is a nervous system disease
Child terms with annotated genes: autoimmune disease of central nervous system (194); hyperekplexia (12); renal cysts and diabetes syndrome (2); hemiplegia (3); ocular motility disease (91); quadriplegia (3); neurodegenerative disease (2467); spinal cord disease (755); movement disease (989); paraplegia (156); encephalomyelitis (134); Central Nervous System Infections (134); Central Nervous System Neoplasms (475); brain disease (4910); meningitis (50)
